intracellular protein transport (GO:0006886)
Drosophila melanogaster, FlyEnrichr library GO Biological Process GeneRIF

Set type: genes linked to the term through PubMed papers that mention both

Genes (15):
- Yif1 (Yip1-interacting factor 1)
- Rab8 (Rab8)
- Arp1 (Actin-related protein 1)
- osk (oskar)
- rst (roughest)
- N (Notch)
- alphaTub84B (alpha-Tubulin at 84B)
- spdo (sanpodo)
- cno (canoe)
- tgo (tango)
- strat (stratum)
- fkh (fork head)
- Sac1 (Sac1 phosphatase)
- spen (split ends)
- Rap1 (Rap1 GTPase)
